# thiamine diphosphokinase activity

Organism: Candida dubliniensis CD36
Source: Gene Ontology annotations
Aspect: molecular function
Evidence codes: IEA electronic annotation

Catalysis of the reaction: ATP + thiamine = AMP + thiamine diphosphate.

Genes annotated directly (1):
- CD36_20480 (uncharacterized protein): enables, IEA

Identifier: GO:0004788
Synonyms: thiamin diphosphokinase activity; thiamin pyrophosphokinase activity; thiamine pyrophosphokinase activity
Parent terms: is a diphosphotransferase activity
